# Carvajal syndrome

Organism: Mus musculus
Source: Alliance of Genome Resources disease annotations
Evidence codes: IEA electronic annotation; TAS traceable author statement

A Naxos disease that is characterized by dilated cardiomyopathy, woolly hair, and keratoderma that has material basis in homozygous mutation in the desmoplakin gene on chromosome 6p24.

Associated genes (1):
- Dsp (desmoplakin): implicated, TAS (Dsp<rul>) PMID:25659760 | implicated via orthology, IEA based on DSP (Hsa)

Identifier: DOID:0090128
Synonyms: ARRHYTHMOGENIC CARDIOMYOPATHY WITH WOOLY HAIR AND KERATODERMA; DCWHK; dilated cardiomyopathy with woolly hair and keratoderma; dilated cardiomyopathy, woolly hair, keratoderma; Epidermolytic palmoplantar keratoderma, woolly hair, and dilated cardiomyopathy; palmoplantar keratoderma with left ventricular cardiomyopathy and woolly hair
Parent terms: is a palmoplantar keratoderma and woolly hair; is a Naxos disease; is a dilated cardiomyopathy; is a syndrome
